Organism: Homo sapiens
Source: Harmonizome dataset HMDB Metabolites of Enzymes
Set type: metabolite
Association: protein-metabolite associations by manual literature curation
Measurement: association by literature curation

Genes (50):
PIGV, PIGK, B3GNT5, PIGC, PIGO, ST3GAL1, PIGY, PIGQ, NEU4, PIGX, PIGH, CD1A, PIGA, GLTPD2, GM2A, NEU2, CD1E, B3GALT5, PLEKHA8, PLEKHA8P1, CD1D, PIGN, PIGB, PIGM, GPAA1,
PIGW, PIGU, GLB1, GBGT1, NEU1, PIGF, PIGG, CD1B, PIGS, NEU3, ST8SIA1, PIGL, GLTP, LBP, CD1C, ST3GAL4, B3GALT4, PIGZ, LCT, PIGT, GBA2, NPC2, ST3GAL5, PIGP, CPTP

Set: Ganglioside GM1 (18:1/12:0)
Link: http://www.hmdb.ca/metabolites/HMDB04853
